# urea cycle (GO:0000050)

Organism: Homo sapiens
Source: miEAA, GO Annotations indirect mature

microRNAs (109):
- hsa-miR-25-3p
- hsa-miR-6738-3p
- hsa-miR-5089-5p
- hsa-miR-4796-3p
- hsa-miR-92a-3p
- hsa-miR-200b-5p
- hsa-miR-17-5p
- hsa-miR-455-3p
- hsa-miR-4252
- hsa-miR-20b-5p
- hsa-miR-544b
- hsa-miR-1227-3p
- hsa-miR-3121-3p
- hsa-miR-18a-3p
- hsa-miR-6499-3p
- hsa-miR-5680
- hsa-miR-4731-5p
- hsa-miR-3609
- hsa-miR-6508-5p
- hsa-miR-146b-3p
- hsa-miR-1273h-3p
- hsa-miR-603
- hsa-miR-362-3p
- hsa-miR-4709-3p
- hsa-miR-1913
- hsa-miR-93-5p
- hsa-miR-526b-3p
- hsa-miR-522-3p
- hsa-miR-3922-3p
- hsa-miR-606
- hsa-miR-4786-5p
- hsa-miR-20a-5p
- hsa-miR-329-3p
- hsa-miR-548c-3p
- hsa-miR-4255
- hsa-miR-3680-5p
- hsa-miR-4722-3p
- hsa-miR-630
- hsa-miR-8060
- hsa-miR-6807-5p
- hsa-miR-4727-5p
- hsa-miR-3186-5p
- hsa-miR-6506-5p
- hsa-miR-532-3p
- hsa-miR-619-5p
- hsa-miR-26b-5p
- hsa-miR-324-3p
- hsa-miR-5001-3p
- hsa-miR-142-3p
- hsa-miR-496
- hsa-miR-3176
- hsa-miR-4537
- hsa-miR-106a-5p
- hsa-miR-548av-5p
- hsa-miR-6728-3p
- hsa-miR-668-5p
- hsa-miR-4682
- hsa-miR-378a-3p
- hsa-miR-6744-5p
- hsa-miR-548ah-5p
- hsa-miR-4324
- hsa-miR-548s
- hsa-miR-218-5p
- hsa-miR-6771-3p
- hsa-miR-5589-5p
- hsa-miR-6747-3p
- hsa-miR-8067
- hsa-miR-302a-5p
- hsa-miR-1295b-3p
- hsa-miR-106b-5p
- hsa-miR-3173-5p
- hsa-miR-519d-3p
- hsa-miR-6516-5p
- hsa-miR-216a-5p
- hsa-miR-101-3p
- hsa-miR-375-3p
- hsa-miR-1255a
- hsa-miR-193b-3p
- hsa-miR-8485
- hsa-miR-7106-3p
- hsa-miR-6727-3p
- hsa-miR-1255b-5p
- hsa-miR-7976
- hsa-miR-1303
- hsa-miR-3678-3p
- hsa-miR-324-5p
- hsa-miR-548l
- hsa-miR-7154-5p
- hsa-miR-3926
- hsa-miR-4279
- hsa-miR-4694-3p
- hsa-miR-6720-3p
- hsa-miR-8054
- hsa-miR-200a-5p
- hsa-miR-224-3p
- hsa-miR-548k
- hsa-miR-6849-3p
- hsa-miR-1200
- hsa-miR-1976
- hsa-miR-144-3p
- hsa-miR-3190-5p
- hsa-miR-6772-3p
- hsa-miR-6799-3p
- hsa-miR-3941
- hsa-miR-423-3p
- hsa-miR-4778-5p
- hsa-miR-24-3p
- hsa-miR-7-5p
- hsa-miR-16-1-3p
